congenital myasthenic syndrome 3B
Homo sapiens, GenCC gene-disease validity submissions

Identifier: MONDO:0014584

Genes (1):
- CHRND (cholinergic receptor nicotinic delta subunit): strong (autosomal recessive, Genomics England PanelApp)
